# hES H1

Organism: Homo sapiens
Source: Enrichr library Tissue Protein Expression from ProteomicsDB
Set type: proteins with high abundance in a cell line or tissue by mass spectrometry
Resource: https://www.proteomicsdb.org/

Genes (301):
TAS1R3, PRSS53, ZNF624, RWDD3, HLX, RBM48, CCDC34, GPR156, TWIST1, ZNF536, LRIG2, ZNF497, MYOD1, GPR174, PKIB, ARL4C, ZNF575, NECAB3, ZNF449, SSX4, PRDM4, ZSCAN20, DOC2A, FKBP6, HMGN2P46,
ETV7, FBXO25, UGT2B11, CLDN9, MSMP, OPN3, CTSW, KRT37, C2CD4B, LILRA1, ZNRF4, LRFN4, CIMAP1D, CEP70, PYY, ASCL2, TNFAIP1, SP9, TRIB1, CEACAM20, TMEM248, SRARP, OR10A7, PCDHGB4, PHF13,
DDX11, PGLYRP3, PLK3, PRR19, ZNF211, RXFP3, GNRH2, ZSWIM7, TFPI2, SPATA6L, ROM1, MEI1, RFPL1, NBPF1, OR51F2, KCNK5, ZXDB, THAP1, PROP1, INSM2, ZNF576, CYP2A13, PRR7, CRHR1, ALS2CL,
ZBTB8B, FFAR2, GPANK1, DNAAF8, STX1B, SLC19A2, ADGRB3, GPR18, MAB21L3, MOSPD1, GUCA1B, SPRN, CHIC2, ZNF493, RAD52, ZNF805, DYTN, DRC5, LGR4, NMBR, POU3F3, TMEM242, ZCCHC18, CYP2F1, KRTAP13-4,
HRH2, C12orf56, EVI2A, WNT1, DIRAS2, DUSP1, RUBCNL, SHISA7, MAGEA11, PLIN5, TRPV1, PITX3, TNFRSF11A, STOML1, KCNQ3, RGPD5, ASNSD1, HEYL, KLRC3, PRSS12, MFRP, PLSCR2, ZNF440, CCNG1, TAFA1,
TRIM58, CYSLTR2, BTBD1, ZNF135, EGFL8, ZBTB37, FIRRM, NEMP2, ST6GAL2, MED31, DVL1, CD1B, SCNN1D, DCLK3, C16orf82, THAP8, CHST4, EFCAB7, OR4S2, TTTY10, ASB1, KREMEN2, PRAME, UBE2QL1, PCDHB6,
SMOX, MORN1, RNASEK, KCNJ15, MINAR1, SLC9A5, ATP5MC1, SEMA4F, CSTL1, ZNF345, TRPM1, PRSS57, LTB4R, PDX1, SLC30A3, TRIM41, H3-5, XKR8, TBX6, NXF5, TTC22, LRRC24, PLEKHG7, KCNK13, ST6GALNAC3,
CPLX3, NTN3, BEND2, STK32A, BHLHE40, PCGF3, ZNF431, MR1, DUSP13B, TPSG1, OR5AC2, TGIF1, TAS2R38, KCNAB3, CCNJ, HSPB9, LNP1, KCNA10, ZNF682, TRIM8, INO80E, CRLF2, LAG3, PRECSIT, KCNMB3,
ABCA15P, PLAAT4, SPSB4, CD1D, MAGEA8, RGS4, MSLNL, DNAAF9, EBF3, TLR4, GFRAL, GPRASP1, CENPS, ZNF793, NICOL1, LRRC73, NDST3, NKX6-3, CHRNB4, SPRR4, DNAJC4, CD96, PEX39, LRATD1, ATXN7,
NIPA1, PRRG4, WHR1, C22orf39, USP12, ANKRD23, NXPH4, TMEM200B, NEUROG2, EFCAB11, PABIR3, ELFN2, GFI1, DYNLT2B, GJB5, TM2D1, OLIG3, XK, HES6, LGI4, LINC02907, GPR87, DOK7, NFKBIL1, PEX7,
GPR55, FANCF, CASD1, OR2S2, ANKRD34B, BMP4, HOXA13, TMEM185A, VDR, POU3F2, DUSP5, TMEM240, SIGLEC15, HDC, CNR1, ID3, TSPO, RBFOX3, ARL13A, GRK4, RETREG1, WFDC12, PSTK, USP27X, KCNK1,
ITPRIPL1, ACTRT1, KCNB1, TCF19, MOSMO, VN1R1, ARMS2, EDN1, GRIP2, TFAP2B, CBFA2T3, FDXACB1, PPP1R36, MRFAP1L1, POLM, ZFYVE28, GOLGA6L1, CIMIP1, IRX6, ZNF549, ADAMTS19, CMTM8, IRGM, P2RX2, USPL1,
LINC03122
